Organism: Caenorhabditis elegans
Source: TransmiR v3, ChIP-seq

Level 1: binding at a predicted promoter (2):
- cel-mir-239a
- cel-mir-249

Transcription factor: cec-5 (Chromo domain-containing protein)
